# Placenta_Heikkila05_9genes

Organism: Homo sapiens
Source: GeneSigDB
Tissue: Placenta
Study organism: Human
Platform: Incyte Genomics
Source paper: PMID 15954879, Table41

Table 4. Selected up-regulated genes related to immunology functions Bcl-3  B-cell leukemia/lymphoma 3; ICAM  intercellular adhesion molecule; IFN gamma  Interferon gamma; IL 11  Interleukin 11; Jnk 3  Janus Kinase 3 leukocyte; VCAM  Vascular cell adhesion molecule.  *Genes previously connected to preeclampsia

Genes (3):
BCL3 ITGAL VCAM1
